Organism: Escherichia coli K-12
Source: Gene Ontology annotations
Aspect: biological process
Evidence codes: IBA biological aspect of ancestor; IMP mutant phenotype

Genes annotated directly (3):
- ubiH (2-octaprenyl-6-methoxyphenol 4-hydroxylase): acts upstream of or within, IMP PMID:1339425
- hemH (ferrochelatase): acts upstream of or within, IMP PMID:1835790; IMP PMID:2051480
- phr (deoxyribodipyrimidine photolyase): involved in, IBA

Further genes annotated to more specific terms (24):
- recR (recombination mediator protein RecR)
- guaB (inosine 5'-monophosphate dehydrogenase)
- thiI (tRNA uridine 4-sulfurtransferase)
- uspE (universal stress protein E)
- bluF (blue light- and temperature-regulated antirepressor BluF)
- dam (DNA adenine methyltransferase)
- loiP (metalloprotease LoiP)
- efeO (Fe(2(+)) transport system protein EfeO)
- uspC (universal stress protein C)
- recN (DNA repair protein RecN)
- fadD (long-chain-fatty-acid--CoA ligase)
- recF (recombination mediator protein RecF)
- iscS (cysteine desulfurase IscS)
- mnmG (5-carboxymethylaminomethyluridine-tRNA synthase subunit MnmG)
- nth (endonuclease III)
- recO (recombination mediator protein RecO)
- rnt (ribonuclease T)
- uspD (universal stress protein D)
- ruvB (Holliday junction branch migration complex subunit RuvB)
- yfaL (putative autotransporter adhesin YfaL)
- gcvA (DNA-binding transcriptional dual regulator GcvA)
- dgkA (diacylglycerol kinase)
- rfbC (dTDP-4-dehydrorhamnose 3,5-epimerase)
- yhbO (protein/nucleic acid deglycase 2)

GO term: response to light stimulus
Any process that results in a change in state or activity of a cell or an organism (in terms of movement, secretion, enzyme production, gene expression, etc.) as a result of a light stimulus, electromagnetic radiation of wavelengths classified as infrared, visible or ultraviolet light.
Identifier: GO:0009416
Parent terms: is a response to radiation
Child terms with annotated genes: response to UV (23); detection of light stimulus (3); response to blue light (1); cellular response to light stimulus (6)
